MP_ABNORMAL_LOCUS_CERULEUS_MORPHOLOGY
Mus musculus, MSigDB 2026.2.Mm, Mammalian Phenotype Ontology

any structural anomaly of a dense cluster of neurons within the dorsorostral pons; it is the major location of neurons that release norepinephrine throughout the brain, and is responsible for physiological responses to stress and panic

Exact source: MP:0003661

Members (8):
- Prkn (parkin RBR E3 ubiquitin protein ligase)
- Snca (synuclein, alpha)
- Ascl1 (achaete-scute family bHLH transcription factor 1)
- Gbx2 (gastrulation brain homeobox 2)
- Park7 (Parkinson disease (autosomal recessive, early onset) 7)
- Phox2a (paired-like homeobox 2a)
- Phox2b (paired-like homeobox 2b)
- Rnf180 (ring finger protein 180)
